PC(16:0/20:5(5Z,8Z,11Z,14Z,17Z))
Homo sapiens, Harmonizome dataset HMDB Metabolites of Enzymes

Link: http://www.hmdb.ca/metabolites/HMDB07984
Set type: metabolite
Association: protein-metabolite associations by manual literature curation
Measurement: association by literature curation

Genes (77):
PLA2G4E, PLA2G3, PCTP, ATP9A, APOA5, ATP11B, PITPNM2, CHKA, ATP8B3, SGMS2, PLA2G5, ATP10A, PLA2G2D, SCGB1A1, ATP8B1, PLD4, PLA2G6, PLSCR3, PLSCR1, MOGAT2, PLA2G12B, LRAT, PLA2G4A, PLSCR2, PLTP,
PLSCR5, PCYT1B, PEMT, SGMS1, PLA2G4B, PLB1, CHPT1, ATP8B4, LPCAT3, PLA2G4F, PLD2, PITPNM1, PLA2G4D, PLA2G10, CLC, LCAT, PITPNB, LYPLA1, ATP11C, PNPLA6, LYPLA2, ATP8B2, ABCB4, PLA2G15, CEPT1,
PLA2G1B, PEBP1, ATP10B, PLA2G12A, PLA2G2A, PLA2G4C, PTDSS1, PLD3, PLSCR4, PITPNA, ATP10D, PLA2G2F, PLA2G2E, PCYT1A, ATP11A, PLD6, ATP8A1, PEBP4, PLCD3, LPCAT1, PLA2G2C, LPCAT2, BDH1, ATP8A2, ARFGAP1,
PLD1, PITPNM3
